# GOBP_REGULATION_OF_EXTRACELLULAR_MATRIX_ASSEMBLY

Organism: Mus musculus
Source: MSigDB 2026.2.Mm, GO biological process

regulation of extracellular matrix assembly

Members (17):
Agt, Antxr1, Emilin1, Has2, Mad2l2, Ndrg4, Notch1, Popdc1, Pparg, Rgcc, Smad3, Smad4, Sox9, Tgfb1, Tgfbr1, Tgfbr3, Tie1

Exact source: GO:1901201
